Junonia coenia: curated Gene Ontology annotations
Source: UniProt-GOA
Evidence codes: IDA direct assay; TAS traceable author statement

regulation of DNA-templated transcription (biological process, GO:0006355)
- Ubx (Homeotic protein ultrabithorax): involved in, TAS PMID:11859369

nucleus (cellular component, GO:0005634)
- Ubx: located in, IDA PMID:7840822

DNA-binding transcription factor activity (molecular function, GO:0003700)
- Ubx: enables, IDA PMID:7840822
